microRNA set: ciliary receptor clustering involved in smoothened signaling pathway (GO:0060830)
Species: Mus musculus
Database: miEAA, GO Annotations indirect mature

microRNAs (2):
- mmu-miR-24-3p
- mmu-miR-3102-3p
